Stem Cell Embryonic Heart Human
Homo sapiens, Enrichr library CellMarker 2024

Set type: marker genes of a cell type
Resource: http://bio-bigdata.hrbmu.edu.cn/CellMarker/

Genes (13):
- DNMT3B (DNA methyltransferase 3 beta)
- DPPA2 (developmental pluripotency associated 2)
- DPPA4 (developmental pluripotency associated 4)
- GAL (galanin and GMAP prepropeptide)
- GDF3 (growth differentiation factor 3)
- GRB7 (growth factor receptor bound protein 7)
- LEFTY1 (left-right determination factor 1)
- NANOG (Nanog homeobox)
- PODXL (podocalyxin like)
- POU5F1 (POU class 5 homeobox 1)
- SOX2 (SRY-box transcription factor 2)
- TCL1A (TCL1 family AKT coactivator A)
- ZFP42 (ZFP42 zinc finger protein)
